MP_ABNORMAL_RESPIRATORY_BRONCHIOLE_MORPHOLOGY
Mus musculus, MSigDB 2026.2.Mm, Mammalian Phenotype Ontology

any structural anomaly of the smallest bronchioles, which connect the terminal bronchioles to alveolar ducts and have alveoli rising from their walls

Exact source: MP:0004389

Members (5):
- Fbn1 (fibrillin 1)
- Hoxa5 (homeobox A5)
- Lox (lysyl oxidase)
- Nkx2-1 (NK2 homeobox 1)
- Nos2 (nitric oxide synthase 2, inducible)
